floor plate formation
Danio rerio, ZFIN single-gene phenotypes, by affected structure or process

The formation of a ventral region of glial cells in the neural tube that provides inductive signals for the specification of neuronal cell types. The floor plate is evident at the ventral midline by the neural fold stage.

Identifier: GO:0021508
Parent terms: is a anatomical structure formation involved in morphogenesis; part of ventral midline development; part of floor plate morphogenesis
Aspect: biological process

Genes whose perturbation gives this phenotype (11):
- gli1 (GLI family zinc finger 1): (disrupted) gli1<te370a/+> ZDB-PUB-061020-47; (disrupted) gli1<ts269/ts269> ZDB-PUB-970210-11; (disrupted) gli1<te370a/te370a> ZDB-PUB-970210-11; 2 more
- gli2b (GLI family zinc finger 2b): (disrupted) WT + MO1-gli2b ZDB-PUB-071210-37
- stk36 (serine/threonine kinase 36 (fused homolog, Drosophila)): (disrupted) AB + MO1-stk36 + MO4-tp53 ZDB-PUB-090324-16
- gli2a (GLI family zinc finger 2a): (disrupted) gli2a<ty17a/+> ZDB-PUB-061020-47; (disrupted) gli2a<ty17a/ty17a> ZDB-PUB-071210-37; (disrupted) gli2a<ty17a/ty17a> ZDB-PUB-061020-47
- mib1 (MIB E3 ubiquitin protein ligase 1): (disrupted) mib1<ta52b/ta52b> ZDB-PUB-061020-47
- noto (notochord homeobox): (disrupted) noto<tk241/tk241> ZDB-PUB-970210-9
- nkx2.2a (NK2 homeobox 2a): (disrupted) WT + MO1-nkx2.2a ZDB-PUB-061020-47
- smo (smoothened, frizzled class receptor): (disrupted) smo<b641/b641> ZDB-PUB-071210-37
- dharma (dharma): (disrupted) dharma<th211/th211> ZDB-PUB-970210-9
- dzip1 (DAZ interacting zinc finger protein 1): (disrupted) dzip1<ts294e/ts294e> ZDB-PUB-970210-11
- foxh1 (forkhead box H1): (arrested) foxh1<ty68b/ty68b> ZDB-PUB-970210-11; (disrupted) foxh1<ty68b/ty68b> ZDB-PUB-970210-11
